FOXA1
Homo sapiens, miEAA, miRTarBase mature

microRNAs (31):
- hsa-miR-3173-3p
- hsa-miR-30a-5p
- hsa-miR-4779
- hsa-miR-215-5p
- hsa-miR-3148
- hsa-miR-625-5p
- hsa-miR-6794-5p
- hsa-miR-6891-5p
- hsa-miR-1290
- hsa-miR-6835-3p
- hsa-miR-548e-5p
- hsa-miR-6805-5p
- hsa-miR-4278
- hsa-let-7a-5p
- hsa-miR-192-5p
- hsa-miR-218-2-3p
- hsa-miR-93-5p
- hsa-miR-4716-3p
- hsa-miR-4668-5p
- hsa-miR-584-5p
- hsa-miR-4428
- hsa-miR-4715-3p
- hsa-miR-30e-5p
- hsa-miR-30d-5p
- hsa-miR-3064-3p
- hsa-miR-23a-3p
- hsa-miR-30c-5p
- hsa-miR-758-5p
- hsa-miR-496
- hsa-miR-30b-5p
- hsa-miR-6732-5p
